Compound: GNF-Pf-4478
Species: Homo sapiens
Database: DSigDB
Evidence: PubChem bioassay activity

Targets (8):
- NR1I2 (nuclear receptor subfamily 1 group I member 2)
- RAD54L (RAD54 like): AC50_uM 33.72 uM
- NAE1 (NEDD8 activating enzyme E1 subunit 1)
- AHR (aryl hydrocarbon receptor)
- IL1B (interleukin 1 beta)
- NPBWR1 (neuropeptides B and W receptor 1)
- UBE2M (ubiquitin conjugating enzyme E2 M)
- IDE (insulin degrading enzyme)
